proximal medullary amacrine neuron Pm3
Drosophila melanogaster, Alliance of Genome Resources curated wild-type expression

Proximal medullary amacrine neuron that branches at the proximal surface of the medulla, with both branches forming a broad terminal arbor in medulla layer M9. The processes of different cells intermingle significantly, and the arbor density is heterogeneous. It occupies a peripheral intracolumnar position. It is GABAergic (Davis et al., 2020). There are around 35-40 of these cells per hemisphere (Nern et al., 2025).

Identifier: FBbt:00110066
Synonyms: CB3856; Pm09; Pm3
Parent terms: is a adult optic lobe neuron; is a proximal medullary amacrine neuron; is a adult GABAergic neuron

Genes expressed here (2):
- AstA (Allatostatin A): (adult stage, in situ reporter) PMID:25964354
- hth (homothorax): (adult stage, in situ reporter) PMID:21303851
